Organism: Caenorhabditis elegans
Source: WormBase phenotype annotations

Genes whose perturbation gives this phenotype (13):
- pbo-5 (Proton-gated ion channel subunit pbo-5): (allele) WB:WBVar00090423; (allele) WB:WBVar00090424; (allele) WB:WBVar00090425; 1 more
- plc-3 (1-phosphatidylinositol 4,5-bisphosphate phosphodiesterase gamma plc-3): (RNAi) WBPaper00026831
- inx-16 (Innexin-16): (RNAi) WBPaper00031001
- itr-1 (Inositol 1,4,5-trisphosphate receptor itr-1): (RNAi) WBPaper00026831
- tax-6 (Serine/threonine-protein phosphatase 2B catalytic subunit): (allele) WBPaper00067435
- pbo-1 (EF-hand domain-containing protein): (allele) WB:WBVar00242456
- mir-240 (ncRNA): (allele) WBPaper00041724
- egl-8 (1-phosphatidylinositol 4,5-bisphosphate phosphodiesterase;1-phosphatidylinositol 4,5-bisphosphate phosphodiesterase beta egl-8;Phosphoinositide phospholipase C): (allele) WB:WBVar00089535; (RNAi) WBPaper00026831
- pbo-3: (allele) WB:WBVar01429511
- stim-1 (Stromal interaction molecule 1): (RNAi) WBPaper00028479
- mir-786 (ncRNA): (allele) WBPaper00041724
- pbo-4 (Na(+)/H(+) exchanger protein 7): (allele) WB:WBVar00094991; (allele) WB:WBVar00242552
- mir-8203 (ncRNA): (allele) WBPaper00041724

Further genes annotated to more specific terms (4):
elo-2, flr-1, flr-3, flr-4

Phenotype: posterior body wall contraction defecation cycle variant
Animals exhibit variations in the sustained posterior body muscle contractions that precede the remaining contractions of the defecation cycle compared to control animals.
Identifier: WBPhenotype:0000157
Parent terms: is a defecation contraction variant
Child terms with annotated genes: posterior body wall contraction defective (7)
